mitochondrion (part 2 of 2)
Schizosaccharomyces pombe, Gene Ontology annotations

A semiautonomous, self replicating organelle that occurs in varying numbers, shapes, and sizes in the cytoplasm of virtually all eukaryotic cells. It is notably the site of tissue respiration.

Identifier: GO:0005739
Synonyms: mitochondria
Parent terms: is a intracellular membrane-bounded organelle; part of cytoplasm
Child terms with annotated genes: mitochondrial envelope (308); mitochondrial matrix (297); mitochondrial protein-containing complex (148)
Aspect: cellular component
Evidence codes: EXP inferred from experiment; HDA high-throughput direct assay; IBA biological aspect of ancestor; IC inferred by curator; IDA direct assay; IEA electronic annotation; IGI genetic interaction; IPI physical interaction; ISM sequence model; ISO sequence orthology; ISS sequence or structural similarity; NAS non-traceable author statement; TAS traceable author statement

Genes annotated directly, continued:
- SPOM_SPAC20G8.02 (DDHD family phospholipase): is active in, HDA PMID:16823372 | located in, IEA
- atp10: is active in, HDA PMID:16823372
- cox8: is active in, HDA PMID:16823372; IBA
- vrs2: is active in, HDA PMID:16823372; IBA | located in, IEA
- grx5: is active in, IDA PMID:15796926; HDA PMID:16823372; IDA PMID:20085751 | located in, IEA
- pth2 (aminoacyl-tRNA hydrolase): is active in, HDA PMID:16823372
- mrps26: is active in, HDA PMID:16823372 | located in, IEA
- mus81: is active in, HDA PMID:16823372
- tim16: is active in, HDA PMID:16823372
- arg5: located in, EXP PMID:200419; IEA
- mrpl39: is active in, HDA PMID:16823372 | located in, IEA
- SPOM_SPBC12C2.01C: is active in, HDA PMID:16823372
- mrp20: is active in, HDA PMID:16823372 | located in, IEA
- SPOM_SPAC17A2.11: is active in, HDA PMID:16823372
- qcr7: is active in, HDA PMID:16823372
- hem1: is active in, HDA PMID:16823372; IBA
- mrpl35: is active in, HDA PMID:16823372 | located in, IEA
- cdc17: is active in, IDA PMID:14752051; IBA
- SPOM_SPBC18E5.10: is active in, HDA PMID:16823372 | located in, IEA
- SPOM_SPAC23C11.07: is active in, HDA PMID:16823372
- cbp8: is active in, HDA PMID:16823372 | located in, IDA PMID:34634819; IEA
- dar2: is active in, HDA PMID:16823372; IBA | located in, IEA
- sdh7: is active in, HDA PMID:16823372; IBA | located in, IEA
- cox24: is active in, HDA PMID:16823372; IBA | located in, IEA
- mrp21: is active in, HDA PMID:16823372 | located in, IEA
- oxa102: is active in, HDA PMID:16823372
- pnu1: is active in, IDA PMID:11406279 | located in, IEA
- coa1: is active in, HDA PMID:16823372
- sro1: is active in, HDA PMID:16823372; IDA PMID:18410345 | located in, IEA
- sls1 (translation factor Sls1): is active in, HDA PMID:16823372
- fyv4: is active in, HDA PMID:16823372; IBA | located in, IEA
- pcd1: is active in, HDA PMID:16823372
- SPOM_SPAC4G8.08: is active in, HDA PMID:16823372
- mrx14: is active in, HDA PMID:16823372 | located in, IEA
- tim50 (TIM23 translocase complex subunit Tim50): is active in, HDA PMID:16823372
- qcr2: is active in, HDA PMID:16823372; IBA
- fra3: is active in, HDA PMID:16823372 | located in, IEA
- SPOM_SPBC15D4.11C: is active in, HDA PMID:16823372 | located in, IEA
- mmp1: is active in, HDA PMID:16823372 | located in, IEA
- kgd2: is active in, HDA PMID:16823372; IBA | located in, IEA
- SPOM_SPBC19G7.18C: is active in, HDA PMID:16823372 | located in, IEA
- gta3: is active in, HDA PMID:16823372 | located in, IEA
- gcv1: is active in, HDA PMID:16823372; IBA | located in, IEA
- alo1: is active in, HDA PMID:16823372; IBA
- bcs1: is active in, HDA PMID:16823372 | located in, IEA
- nde1: is active in, HDA PMID:16823372; IBA | located in, IEA
- SPOM_SPAC22H12.03: is active in, HDA PMID:16823372; IBA | located in, IEA
- flx1: is active in, HDA PMID:16823372; IBA
- tim17: is active in, HDA PMID:16823372
- SPOM_SPCC191.10: is active in, HDA PMID:16823372
- SPOM_SPAP27G11.14C: is active in, HDA PMID:16823372 | located in, IEA
- uve1: is active in, IDA PMID:10766807; HDA PMID:16823372; IBA
- icp55: is active in, HDA PMID:16823372; IBA
- bio2: is active in, HDA PMID:16823372
- mrm2: is active in, HDA PMID:16823372; IBA | located in, IEA
- mrpl33: is active in, HDA PMID:16823372 | located in, IEA
- mug153 (protein mug153): is active in, HDA PMID:16823372 | located in, IEA
- mug143: is active in, HDA PMID:16823372 | located in, IEA
- msh1: is active in, HDA PMID:16823372; IBA | located in, IEA
- dps1: is active in, HDA PMID:16823372; IDA PMID:24911838; IBA | located in, IEA
- hmt2: is active in, IDA PMID:10224084; HDA PMID:16823372; IBA | located in, IEA
- SPOM_SPBC4.06: is active in, HDA PMID:16823372 | located in, IEA
- mmc1 (protein Mmc1): is active in, HDA PMID:16823372; HDA (existence overlaps mitotic cell cycle phase) PMID:22146723; IDA PMID:38692277
- coq3: is active in, HDA PMID:16823372; IDA PMID:24911838; IBA
- atp11: is active in, HDA PMID:16823372; IBA | located in, IEA
- rpm2 (ATP-dependent RNA helicase Rpm2): is active in, HDA PMID:16823372; IDA PMID:18304578
- mdm34: is active in, HDA PMID:16823372
- isa1: is active in, HDA PMID:16823372; IDA PMID:20085751; IBA
- atg43 (mitophagy receptor Atg43): is active in, HDA PMID:16823372
- nat2: is active in, HDA PMID:16823372
- mef1: is active in, HDA PMID:16823372; IBA | located in, IEA
- guf1: is active in, HDA PMID:16823372; IBA
- mdm28: is active in, HDA PMID:16823372; IBA | located in, IEA
- cbp7: is active in, HDA PMID:16823372; IDA PMID:34634819 | located in, IDA PMID:34634819; IEA
- mtf1 (RNA polymerase-specificity factor Mtf1): is active in, HDA PMID:16823372; IDA PMID:21138961; IDA PMID:21357609 | located in, IEA
- mrps28 (mitochondrial 37S ribosomal protein uS15m): is active in, HDA PMID:16823372 | located in, IEA
- sdh6: is active in, HDA PMID:16823372 | located in, IEA
- nca2: is active in, HDA PMID:16823372
- tac1: is active in, HDA PMID:16823372; IBA | located in, IEA
- mdm31: is active in, HDA PMID:16823372; IDA PMID:25483891
- min8: is active in, HDA PMID:16823372
- SPOM_SPAC4H3.09: is active in, HDA PMID:16823372; IBA | located in, IEA
- SPOM_SPAC3A12.08: is active in, HDA PMID:16823372
- tim15: is active in, HDA PMID:16823372; IBA
- dld1: is active in, HDA PMID:16823372; IBA
- qcr8: is active in, HDA PMID:16823372
- mrp4: is active in, HDA PMID:16823372 | located in, IEA
- mrpl7: is active in, HDA PMID:16823372 | located in, IEA
- SPOM_SPAC513.04: is active in, HDA PMID:16823372
- ggc1: is active in, HDA PMID:16823372; IBA
- pth4: is active in, HDA PMID:16823372; IBA | located in, IEA
- mrh5: is active in, HDA PMID:16823372 | located in, IDA PMID:34634819; IEA
- pud1: is active in, HDA PMID:16823372
- cem1: is active in, HDA PMID:16823372; IBA | located in, IEA
- mrpl37: is active in, HDA PMID:16823372 | located in, IEA
- lyr2: is active in, ISM | located in, IEA
- raf2: located in, EXP PMID:16823372; IEA
- atm1: is active in, IDA PMID:16306692; HDA PMID:16823372; IDA PMID:16849797
- ips1: is active in, HDA PMID:16823372; IBA | located in, IEA
- cys12: is active in, HDA PMID:16823372 | located in, IEA
- azr1: is active in, HDA PMID:16823372; IBA
- ppr8: is active in, HDA PMID:16823372; IDA PMID:21727087 | located in, IEA
- mdm10: is active in, HDA PMID:16823372
- coq11: is active in, HDA PMID:16823372; IPI with coq12 PMID:37156397; IBA | located in, IEA
- arg11: is active in, HDA PMID:16823372 | located in, IEA
- SPOM_SPBC428.10: is active in, HDA PMID:16823372 | located in, IEA
- pda1: is active in, HDA PMID:16823372
- ppr10: is active in, IDA PMID:28334955
- rsm7: is active in, HDA PMID:16823372 | located in, IEA
- mug163: is active in, HDA PMID:16823372 | located in, IEA
- ndi1: is active in, HDA PMID:16823372; IBA | located in, IEA
- tim18: is active in, HDA PMID:16823372
- mug178: located in, EXP PMID:34634819; IEA
- pex11: is active in, HDA PMID:16823372 | located in, IEA
- SPOM_SPCC191.06: is active in, HDA PMID:16823372
- msw1 (tryptophan--tRNA (Trp) ligase Msw1): is active in, HDA PMID:16823372; IBA
- cys11: is active in, HDA PMID:16823372 | located in, EXP PMID:14981292; IEA
- pgp1: is active in, HDA PMID:16823372; IBA | located in, IEA
- fau1: is active in, HDA PMID:16823372; IBA
- mdh1: is active in, HDA PMID:16823372; IBA
- SPOM_SPAC2C4.09 (uncharacterized protein): is active in, HDA PMID:16823372; IBA | located in, IEA
- pom2 (DYRK family protein kinase Pom2): is active in, IDA (existence overlaps conjugation with cellular fusion) PMID:22174761; IDA (existence overlaps mitotic cell cycle phase) PMID:22174761; IDA (part of diploid cell) PMID:22174761

Genes annotated directly: located in, IEA (43):
- ala1 (alanine--tRNA (Ala) ligase Ala1)
- ast1 (XP-G family protein ast1)
- atp1 (F1F0 ATP synthase subunit alpha)
- ccr1 (NADPH--hemoprotein reductase)
- cid16 (poly(A) polymerase Cid16)
- cir2 (electron transfer flavoprotein-ubiquinone oxidoreductase)
- coa6 (cytochrome c oxidase subunit VIb related protein)
- cob1-I1
- cox1 (cytochrome oxidase subunit 1)
- cox1-I1b (LAGLIDADG endonuclease domain-containing protein)
- cox1-I2b (LAGLIDADG endonuclease domain-containing protein)
- csr101 (sec14 family protein)
- cue1 (CUE domain-containing Cue1/4 family protein)
- dus1 (tRNA dihydrouridine synthase Dus1)
- fmc1 (F1F0 ATP synthase assembly factor Fmc1)
- gld1 (glycerol dehydrogenase Gld1)
- hem14 (protoporphyrinogen oxidase)
- hry1 (cation-binding HHE domain-containing protein)
- irc3 (ATP-dependent DNA helicase Irc3)
- lys4 (homocitrate synthase)
- mic26 (protein Mic26)
- mmt1 (mitochondrial iron ion transporter)
- mpd1 (thioredoxin family protein)
- mrf1 (peptide chain release factor)
- mrpl22 (mitochondrial 54S ribosomal protein uL22m)
- mrz1 (ubiquitin-protein ligase E3)
- mug132 (protein Mug132)
- nth1 (DNA endonuclease III)
- oca8 (cytochrome b5)
- osm1 (fumerate reductase)
- oxr1 (V-type ATPase inhibitor and disassembly protein in response to oxidative stress Oxr1)
- pet801 (mitochondrial carrier, S-adenosylmethionine)
- pof2 (F-box protein Pof2)
- pof3 (F-box protein Pof3)
- pof5 (F-box protein Pof5)
- rad2 (FEN-1 endonuclease Rad2)
- sco1 (copper chaperone Sco1)
- sif2 (Sad1-interacting factor 2)
- sif3 (Sad1-interacting factor 3)
- SPOM_SPAC4H3.01 (DNAJ domain-containing protein type Caj1/Djp1)
- SPOM_SPBC3E7.11C (DNAJ domain-containing protein type Caj1/Djp1)
- ssd1 (succinate-semialdehyde dehydrogenase (NAD(P)(+)))
- ssd2 (succinate-semialdehyde dehydrogenase)

Genes annotated directly: is active in, IBA | located in, IEA (23):
atp5, cox12, cyt2, dml1, eca39, etf2, gta1, hrs1, htd2, idh1, isd11, mmf2, msf1, mss1, mug182, pet117, pgs1, pth3, put1, rrg9, tit1, tsf1, ung1

Genes annotated directly: is active in, IBA (58):
- adk1 (adenylate kinase Adk1)
- aim22 (lipoate-protein ligase A)
- atp19 (F0-ATPase subunit K)
- car2 (ornithine transaminase Car2)
- cbp3 (ubiquinol cytochrome-c reductase assembly protein Cbp3)
- cmc1 (cytochrome c oxidase assembly protein Cmc1)
- cmc2 (cytochrome c oxidase biogenesis protein cmc2)
- coa5 (cytochrome c oxidase assembly protein Coa5)
- cox20 (respiratory chain complex IV assembly protein Cox20)
- cox3 (cytochrome oxidase subunit 3)
- ctt1 (catalase A)
- cut6 (acetyl-CoA/biotin carboxylase)
- dfr1 (dihydrofolate reductase/ lysophospholipase fusion protein Dfr1)
- erv1 (sulfhydryl oxidase)
- etr1 (enoyl-acyl-carrier-protein reductase etr1)
- fmn1 (riboflavin kinase Fmn1)
- gdh2 (NAD-dependent glutamate dehydrogenase Gdh2)
- gep3 (GTPase-like protein)
- hal3 (thymidylate synthase)
- hem15 (ferrochelatase Hem15)
- hem25 (glycine transporter Hem25)
- iph1 (metallopeptidase)
- ipp1 (inorganic pyrophosphatase)
- ism1 (isoleucine--tRNA (Ile) ligase)
- leu5 (coenzyme A transporter)
- lip2 (lipoate-protein ligase)
- ltc1 (sterol transfer protein Ltc1)
- lys12 (homoisocitrate dehydrogenase Lys12)
- mba1 (respiratory complex assembly protein)
- mdm35 (protein Mdm35)
- met7 (folylpolyglutamate synthase Met7)
- mic10 (MICOS complex subunit mic10)
- mix17 (CHCH domain-containing protein)
- mrm202 (2' O-ribose methyltransferase Mrm2-like protein)
- mrs1 (arginine--tRNA (Arg) ligase Rrs1/Mrs1)
- ndk1 (nucleoside diphosphate kinase Ndk1)
- opa3 (mitochondrial outer membrane lipid metabolism regulator Opa3)
- pan5 (2-dehydropantoate 2-reductase)
- pdx3 (pyridoxamine 5'-phosphate oxidase)
- pfk1 (6-phosphofructokinase)
- phb1 (prohibitin Phb1)
- pmp20 (thioredoxin-related chaperone Pmp20)
- ptc4 (mitochondrial serine/threonine protein phosphatase PP2C catalytic subunit Ptc4)
- rex2 (RNA exonuclease)
- rim2 (mitochondrial pyrimidine nucleotide transporter)
- rnh1 (ribonuclease H Rnh1)
- sdh8 (protein Sdh8)
- sdj1 (glyoxylase III Sdj1)
- SPOM_SPAC23G3.05C (RGS domain-containing family protein)
- SPOM_SPAC6B12.04C (aminotransferase class I and II)
- SPOM_SPBC9B6.11C (CCR4/nocturin family endoribonuclease)
- SPOM_SPCC126.12 (NGG1 interacting factor 3 family protein)
- sua5 (SUA5/yciO/yrdC family protein Sua5)
- sym1 (PMP22 family protein 2)
- tam41 (putative protein Tam41)
- uga1 (4-aminobutyrate transaminase)
- utp10 (U3 snoRNP-associated protein Utp10)
- ymc1 (transporter Ymc1)

Genes annotated directly: located in, ISS; IEA (28):
- aca1 (L-azetidine-2-carboxylic acid acetyltransferase Aca1)
- alt1 (alanine aminotransferase Alt1)
- cox1102 (rsm22-cox11 tandem protein cox1102)
- kgd4 (mitochondrial ribosomal protein Ymr1)
- mrp7 (mitochondrial 54S ribosomal protein bL27m)
- mrpl10 (mitochondrial 54S ribosomal protein uL15m)
- mrpl16 (mitochondrial 54S ribosomal protein uL16m)
- mrpl19 (mitochondrial 54S ribosomal protein uL11m)
- mrpl24 (mitochondrial 54S ribosomal protein bL28m)
- mrpl27 (mitochondrial ribosomal protein subunit L27)
- mrpl28 (mitochondrial 54S ribosomal protein mL40)
- mrpl44 (mitochondrial 54S ribosomal protein mL53)
- mrpl6 (mitochondrial 54S ribosomal protein uL6m)
- mrpl9 (mitochondrial 54S ribosomal protein uL3m)
- mrps16 (mitochondrial ribosomal protein subunit S16)
- mrps18 (mitochondrial 37S ribosomal protein uS11m Mrps18)
- nad1 (FAD synthetase Nad1)
- new15 (mitochondrial 54S ribosomal protein bL35m)
- pgk1 (phosphoglycerate kinase Pgk1)
- pth1 (peptidyl-tRNA hydrolase Pth1)
- rml2 (mitochondrial 54S ribosomal protein uL2m)
- rsm24 (mitochondrial 37S ribosomal protein mS35)
- SPOM_SPBC16A3.14 (mitochondrial ribosomal protein subunit S26)
- SPOM_SPBC3H7.04 (mitochondrial 37S ribosomal protein mS42)
- tam9 (mitochondrial 54S ribosomal protein bL31m)
- tda1 (threonine ammonia-lyase)
- var1 (mitochondrial ribosomal small subunit Var1)
- vms1 (protein Vms1)

Genes annotated directly: is active in, IBA | located in, ISS; IEA (7):
- fmp40 (adenylyltransferase)
- fmt1 (methionyl-tRNA formyltransferase Fmt1)
- mrm1 (ribose methyltransferase)
- mtq1 (S-adenosylmethionine-dependent methyltransferase)
- nfs1 (cysteine desulfurase Nfs1)
- oaa1 (acylpyruvase Oaa1)
- snr1 (mitochondrial 37S ribosomal protein mS47)

Genes annotated directly: is active in, ISO (9):
rrg8 SPOM_SPBC106.03 fmd1 pus9 tsc13 SPOM_SPBC16A3.02C fmd3 pus2 rib2

Genes annotated directly: is active in, ISS (8):
aph1, mae2, the4, trr1, SPOM_SPBC16H5.14C, SPOM_SPAC694.04C, met9, SPOM_SPAC9E9.15

Shown not to apply (1):
- cld1 : is active in, TAS PMID:3011744

Complexes and other annotated entities (4):
- 37S mitochondrial small ribosomal subunit: located in, IEA
- MRH5C complex: located in, IEA
- MIM mitochondrial import complex: located in, IEA
- 54S mitochondrial large ribosomal subunit: located in, IEA

Further genes annotated to more specific terms (113):
- hxk1 (hexokinase 1)
- yea6 (NAD+ transporter)
- cdc48 (AAA family ATPase CDC48)
- SPOM_SPCC417.16 (NADH:ubiquinone reductase complex subunit)
- yme2 (RNA-binding protein Yme2)
- coa3 (Cytochrome c oxidase assembly factor Coa3)
- ccs1 (superoxide dismutase Cu chaperone Ccs1)
- sen34 (tRNA-splicing endonuclease catalytic subunit Sen34)
- cbr1 (cytochrome b5 reductase)
- gor2 (glyoxylate reductase)
- mdm12 (ERMES complex subunit MDM12)
- hsp78 (protein Hsp78)
- vps1302 (lipid transfer protein)
- sen2 (tRNA-splicing endonuclease catalytic subunit Sen2)
- oma1 (metallopeptidase Oma1)
- emr1 (ermes regulator Emr1)
- mmb1 (mitochondrial microtubule binder Mmb1)
- pgc1 (glycerophosphoryl diester phosphodiesterase)
- tom5 (TOM complex subunit Tom5)
- tim11 (F0-ATPase subunit E)
- rib4 (6,7-dimethyl-8-ribityllumazine synthase)
- gup1 (MBOAT family O-acyltransferase)
- bxi1 (BAX inhibitor family protein Bxi1)
- trm5 (tRNA (guanine) methyltransferase Trm5)
- mgr2 (protein Mgr2)
- mme1 (ATP-Mg/Pi carrier protein)
- cyc1 (cytochrome c)
- msp1 (dynamin family GTPase Msp1)
- ayr1 (1-acyldihydroxyacetone phosphate reductase)
- mrs3 (mitochondrial iron ion transporter)
- SPOM_SPAC12B10.01C (ubiquitin-protein ligase E3)
- mic19 (protein Mic19)
- tcd1 (Moeb/ThiF domain-containing protein)
- cox19 (Cu chaperone)
- tim13 (TIM22 inner membrane protein import complex subunit Tim13)
- SPOM_SPBC32F12.07C (MARCH family ubiquitin-protein ligase E3)
- atp23 (peptidase Atp23)
- fis1 (protein Fis1)
- cob1 (cytochrome b, Cob1 (predicted))
- fzo1 (dynamin-like GTPase fzo1)
- tim44 (TIM23 translocase complex subunit Tim44)
- vps1301 (lipid transfer protein)
- sdh2 (succinate dehydrogenase iron-sulfur subunit protein)
- glt1 (glutamate synthase Glt1)
- dre2 (anamorsin family protein)
- cmc4 (protein Cmc4)
- cox2 (cytochrome oxidase subunit 2)
- xdj1 (DNAJ protein Xdj1)
- atp9 (ATP synthase F0 subunit 9)
- SPOM_SPAP14E8.05C (uncharacterized protein)
- cqd2 (mitochondrial UbiB/ABC kinase -like family membrane protein implicted in mitochondrial ergosterol and phospholipid homeostasis Cqd2)
- num1 (dynein-anchoring factor Num1)
- tim9 (Tim9-Tim10 complex subunit Tim9)
- ght8 (hexose transporter Ght8)
- SPOM_SPBC3H7.05C (uncharacterized protein)
- atg44 (mitofissin Atg44)
- mzm1 (chaperone protein Mzm1)
- ina22 (protein Ina22)
- ups2 (phosphatidic acid transfer protein Ups2)
- sdd3 (metallopeptidase)
- sen54 (tRNA-splicing endonuclease subunit Sen54)
- mgl1 (serine hydrolase)
- SPOM_SPCC1450.12 (uncharacterized protein)
- cab5 (dephospho-CoA kinase)
- ppt2 (holo-)
- hxk2 (hexokinase 2)
- sty1 (mitogen-activated protein kinase Sty1)
- aim41 (mitochondrial aspartyl/glutamyl-tRNA amidotransferase subunit B-related Aim41)
- coa2 (cytochrome C oxidase assembly factor Coa2)
- cox7 (cytochrome c oxidase subunit VII Cox7)
- mam33 (Mam33 family protein)
- qrs1 (glutaminyl--tRNA(Gln) ligase Qrs1)
- arg1 (acetylornithine aminotransferase)
- tim10 (Tim9-Tim10 complex subunit Tim10)
- uvi31 (cysteine-rich palmitoylated domain-containing protein)
- mtx2 (metaxin 1)
- por1 (voltage-dependent anion channel protein)
- tim8 (TIM22 inner membrane protein import complex subunit Tim8)
- dna2 (DNA replication endonuclease-helicase Dna2)
- SPOM_SPAC29E6.06C (cysteine--tRNA(Cys) ligase Crs1)
- gem1 (ERMES complex GTPase subunit Gem1)
- rib3 (3,4-dihydroxy-2-butanone 4-phosphate synthase)
- sod1 (superoxide dismutase Sod1)
- cho1 (phosphatidyl-N-dimethylethanolamine N-methyltransferase)
- atp8 (ATP synthase F0 subunit 8)
- SPOM_SPBC1347.09 (hexaprenyldihydroxybenzoate methyltransferase)
- atp6 (ATP synthase F0 subunit 6)
- cox14 (cytochrome c oxidase assembly protein Cox14)
- acs1 (acetyl-CoA ligase)
- mpc2 (pyruvate transmembrane transporter Mpc2)
- npl4 (ubiquitin ligase complex subunit Npl4)
- mss51 (splicing suppressor Mss51)
- ilv6 (acetolactate synthase regulatory subunit Ilv6)
- tim54 (TIM22 inner membrane protein import complex subunit Tim54)
- ina17 (mitochondrial F1-FO ATP synthase peripheral stalk assembly factor Ina17)
- fol1 (dihydropteroate synthase)
- mib1 (DNAJC11 family protein)
- puf3 (pumilio family RNA-binding protein Puf3)
- mge1 (GrpE domain-containing chaperone mge1)
- pis1 (CDP-diacylglycerol--inositol 3-phosphatidyltransferase)
- odc1 (2-oxoadipate/2-oxoglutarate transporter)
- hot15 (protein TIM chaperone)
- mmm1 (ERMES complex subunit Mmm1)
- dgc1 (D-glutamate cyclase)
- put2 (delta-1-pyrroline-5-carboxylate dehydrogenase)
- hot13 (protein TIM chaperone)
- coa4 (respiratory chain complex assembly protein)
- cox17 (cytochrome C oxidase copper chaperone Cox17)
- tom7 (mitochondrial TOM complex subunit Tom7)
- aif1 (flavoprotein)
- icl1 (isocitrate lyase)
- tom22 (TOM complex subunit Tom22)
- mtx1 (metaxin 1)
